Transcription factor: POU6F1 (POU class 6 homeobox 1)
Species: Homo sapiens
Database: ChEA3 tissue library, prostate
Content: genes co-expressed with the factor in samples of this tissue

Co-expressed genes (300):
STAT6, IRAG1, LCAT, WFDC1, PLXDC1, ACCS, ACAP1, MYO1F, MEF2D, ITIH5, ITGA11, PXMP4, ADCY4, MAN1C1, PALM, A2M, NEIL1, KCNMB1, IL16, TTLL3, ZNF423, CRY2, POGZ, TNS2, ACACB,
RASA4, GGT5, NLRC3, PYGM, NLRP1, NFASC, BOC, FMNL3, NRDE2, SYT17, SLC27A1, TAGLN, PRRT2, EZH1, ITGA7, FAIM2, RHOJ, ACTA2, ECHDC2, C1S, PODN, ADAM33, PARVA, RERE, NRIP2,
ITGAX, CIITA, SEC31B, GSTM2, TMEM106A, CSRP1, CACNA1C, CALCOCO1, CARD8, FBLN1, MYO15B, PPP1R12B, FBLN5, STARD9, SOX13, ARHGEF17, CBX7, CRTC3, GSTO2, GTF2IRD2B, ANKS3, TRANK1, GALNT16, LDB3, P2RX4,
VSTM4, TMEM63A, SORBS1, KANK1, TPCN2, ZSCAN18, LRP1, DTX3, ADA2, TRIM56, CERS5, STAT5B, DENND2B, ZBTB4, MAP6, PRKCB, PPP1R13B, ADGRA2, PHYHD1, FRMD4A, SVIL, TACC2, PLPP3, HLA-DOA, KSR1,
IL10RA, ITPKB, HSPB6, HIC1, VAMP1, PCSK7, NPIPB5, COL16A1, CLIP3, TNS1, PRELP, RASL12, DOCK8, CLMN, TSPAN18, CREB3L1, IGSF6, PARP6, LIMS2, MYH11, RBPMS, DACT1, SERPING1, JAM2, HIF3A,
PLEKHG2, NXPH3, EEF2K, DACH1, ENOSF1, SZT2, RILPL1, ADCY5, AOC3, PACS1, BBS1, FOS, N4BP2L1, ATP1B2, FES, WNT5B, GTF2IRD2, CUX2, TGFB1I1, CGNL1, PDGFRB, STAG3L3, ELN, TRAPPC12, PTGIS,
GABPB2, INSR, GSDMB, COL14A1, DCN, KIAA1755, IFFO1, MAP1A, KCND3, TPSB2, ISLR, C2CD3, ATG16L2, MBD6, PTCHD1, TEP1, CREBBP, EVL, C1R, PHLDB1, PLA2G4C, PHLDB3, PLEKHO2, UBAP1L, RBFOX3,
AMT, ENTPD1, LY6G5B, PML, CMKLR1, CD4, MSRB3, SLC12A4, HINFP, SEMA4C, IRS2, JAK3, DMPK, CNN1, ARID1A, PHC1, AKNA, DNHD1, ATP8B2, CRISPLD2, LARGE1, RP11-568K15.1, GLI1, MAP3K12, NR4A1,
ZNF500, ZNF135, SYMPK, GNPTG, TSPOAP1, SYNE1, CSAD, COL27A1, PPP1R3E, PLIN5, KCNC4, TCF4, PAMR1, SGSM2, CD74, GABBR1, LRCH3, PBX1, LAIR1, SCAND2P, PRDM11, ITGAL, ACTG2, RIN3, RSPH3,
MPPED2, GOLGA2P5, LTBP3, RASGRP2, TNRC6C, AP4S1, MYLK, C2, ALDH7A1, PNPLA7, PARVG, L3MBTL1, ZNF875, DAAM2, RAPGEF3, VAMP2, SORBS2, LUC7L, MMRN2, MLLT6, PIEZO2, ELMO1, ARHGAP9, GLB1L3, C15orf40,
MAN2C1, ACE, FBXW4, MACF1, WNT2B, LENG8, AKAP13, MMP2, TPM1, KMT2D, ZNF496, NT5DC3, JAM3, CACNA1H, SMARCC2, LHFPL6, FARP1, ADCY2, PIGL, IL2RB, ALDH1A2, TCF21, KATNIP, CEP68, TIMP3,
FCGRT, MGP, LTBP4, SLC22A20P, COL15A1, ADHFE1, LDLRAD4, CCDC40, FBN1, ABCA8, MEIS1, FGFR1, NLRC5, ADAMTS8, SLC47A1, ZFP3, ARHGEF6, WNK4, ASB2, MYO9A, SMTN, MEIS3, RILPL2, EMP2, GOLGA8N
